# MICB

Organism: Homo sapiens
Source: miEAA, miRTarBase mature

microRNAs (56):
- hsa-miR-106b-5p
- hsa-miR-519d-3p
- hsa-miR-6883-5p
- hsa-miR-3977
- hsa-miR-4487
- hsa-miR-140-3p
- hsa-miR-3160-3p
- hsa-miR-149-3p
- hsa-miR-6780a-5p
- hsa-miR-7106-5p
- hsa-miR-3192-3p
- hsa-miR-558
- hsa-miR-141-5p
- hsa-miR-4728-5p
- hsa-miR-6798-5p
- hsa-miR-3689c
- hsa-miR-1910-3p
- hsa-miR-455-3p
- hsa-miR-6856-3p
- hsa-miR-760
- hsa-miR-6511a-5p
- hsa-miR-3689b-3p
- hsa-miR-17-5p
- hsa-miR-2467-3p
- hsa-miR-129-1-3p
- hsa-miR-6848-5p
- hsa-miR-4257
- hsa-miR-3692-3p
- hsa-miR-6499-3p
- hsa-miR-3689a-3p
- hsa-miR-30b-3p
- hsa-miR-377-5p
- hsa-miR-20a-5p
- hsa-miR-6086
- hsa-miR-1827
- hsa-miR-6886-3p
- hsa-miR-6846-5p
- hsa-miR-6805-5p
- hsa-miR-650
- hsa-miR-3151-3p
- hsa-miR-490-3p
- hsa-miR-6779-5p
- hsa-miR-103a-2-5p
- hsa-miR-6799-5p
- hsa-let-7c-5p
- hsa-miR-6815-3p
- hsa-miR-7851-3p
- hsa-miR-129-2-3p
- hsa-miR-3192-5p
- hsa-miR-6516-5p
- hsa-miR-6785-5p
- hsa-miR-5088-5p
- hsa-miR-93-5p
- hsa-miR-20b-5p
- hsa-miR-3612
- hsa-miR-1273h-5p
